Transcription factor: TFCP2L1 (transcription factor CP2 like 1)
Species: Homo sapiens
Database: ChEA3, GTEx co-expression library
Content: the 300 genes whose expression follows the factor's most closely across GTEx samples

Co-expressed genes (300):
SCNN1A SPINT1-AS1 SLC4A11 CLDN8 MNMIP1 KRT7 KRT7-AS MUC15 CCL28 WFDC2 AP1M2 PLA2R1 PGAP3 OVOL2 ATP1A1 CDH1 ATP6V1B1 C1orf210 NHSL3 EPS8L2 MROH1 PRRG2 SIPA1L3 SCNN1G OR2A7
ARHGEF5 ARHGAP8 KCNN4 MYO5B KCNK5 MUC7 TMEM87A CTNND1 ERBB2 KDF1 SLC11A2 WDR72 OTX1 ITPR3 SLC16A11 MARVELD2 PRSS8 LINC02036 ASCL3 ARHGEF35 GRHL2 CROT SPINT1 SPINT2 TMC4
ISM1 ZG16B DDR1 OCLN RBM47 LRIG3 ABHD11 ITPRID1 LHFPL7 CDC50B TRPV4 OSBPL3 ATP13A4 LIPG SH2D3A INPP5J SLPI TSTD1 IRX2 PLPP2 SNX1 FUT2 LRRC1 PROM1 PRKX
SLC17A5 NKX2-1 LPIN3 VAMP8 ARHGEF19 FHDC1 ELMO3 SLC39A11 SACK1F PPIL2 TSHR ELF5 EHF GTF3C2 LARGE2 CLDN4 SH3BGRL2 CBR3-AS1 FOXE1 FBN3 CRACR2A RMST RECQL5 ZNF804B TPO
DUOX1 SLC5A8 SREK1 COQ4 PPFIBP2 SLC26A7 PCAT18 PPP1R13B TCN1 ATP13A5 ATP2C2 ESRP2 APH1A NKX2-1-AS1 MIR200CHG CHMP4C DUOXA1 ATP6V0A4 TG IVD AGRN LINC01152 CA13 KATNIP ALS2CL
KRTCAP3 TPTEP1 LRATD2 TMEM123 CDS1 ADGRG1 HOOK3 ANKHD1 ATP6V1C2 CRISP3 QARS F11R FNBP1L TMED3 PRTG PAX8 AFDN LUC7L2 PIGO PLEKHH1 PRR15L RDH13 NPNT ROCR IYD
RGL3 CLINT1 ATP2C2-AS1 TMEM147-AS1 ESRP1 PTPRF RASEF GALNT3 ODAM TRAF4 HSD11B2 FRMD4B TFF3 ACAD8 MAP3K1 LLGL2 OXGR1 DEFB1 MYO5C AZGP1 SLITRK6 CRB3 PAK4 HOOK2 PROM2
D2HGDH SLC12A8 TNS4 ATP1A1-AS1 FDCSP SERINC2 LNCNEF CAMSAP3 PIP ZMIZ1 ILDR1 ENTREP1 RHPN2 DUOX2 ENOSF1 TRPM4 CDC42BPG KCNJ16 SCAMP4 ARHGEF16 CELSR1 PDCD4 IFFO1 ZNF486 ARRDC1
CTAGE8 C11orf52 MLPH TOM1L1 PKHD1L1 TPMT SLC12A2 SCNN1B STAP2 VPS13D GLYATL2 IRX3 IRF6 RASAL1 KIAA1217 CYTH2 TM9SF2 KLRG2 SH3BP4 KRT23 IL17RE SGPL1 ST14 FOXI1 PARM1
TMEM59 C6orf58 GGT6 SLC35A3 PLXNB1 NFAT5 MMP7 SVOPL KATNAL1 LRRC26 SFTA3 TMBIM6 KNSTRN DSG2 LINC01508 PRKCI TMEM238 ARFGEF2 GALNT4 CASZ1 LSR SCAMP2 DIO1 RNF144B LRBA
GOLGB1 WWC1 CNKSR1 LAMB3 VANGL2 ZBED2 COASY LINC01644 MAL2 TNK1 TNFRSF11A AP1G1 CHD6 ARFIP2 TMPRSS13 HNRNPH1 ERMP1 TJP3 SLTM CAPN1 BAIAP2L1 KRT19 HSD17B4 TMEM171 PTBP1
UBA1 LAMC2 RBM39 MBD6 PDIA3 RREB1 PLVAP BPIFB2 ACSF2 FAM3D LPCAT2 ARRDC3 SACK1H LINC01806 KMT2D NFRKB LINC02097 HPF1 TMT1A GRB7 PBX4 AFF1 FXYD3 PCDH1 ZBTB7C
